DNA catabolic process (GO:0006308)
Drosophila melanogaster, FlyEnrichr library GO Biological Process 2018

Set type: genes annotated to a Gene Ontology biological process

Genes (20):
Gen, mus201, CG6839, CG3819, CG14062, Tengl1, WRNexo, Sid, Ude, DNaseII, Tengl2, EndoG, Tengl4, Rat1, CG14118, Tengl3, CG12917, CG33346, CG14120, CG6171
